Relations of Homo sapiens DAW1 in curated interaction databases, through Pathway Commons

DAW1 interacts with CBX5 (BioGRID) [PMID 24981860]; H2AC11 (BioGRID) [PMID 24981860]; H2AC13 (BioGRID) [PMID 24981860]; H2AC15 (BioGRID) [PMID 24981860]; H2AC16 (BioGRID) [PMID 24981860]; H2AC17 (BioGRID) [PMID 24981860]; H3C1 (BioGRID) [PMID 24981860]; H3C10 (BioGRID) [PMID 24981860]; H3C11 (BioGRID) [PMID 24981860]; H3C12 (BioGRID) [PMID 24981860]; H3C2 (BioGRID) [PMID 24981860]; H3C3 (BioGRID) [PMID 24981860]; H3C4 (BioGRID) [PMID 24981860]; H3C6 (BioGRID) [PMID 24981860]; H3C7 (BioGRID) [PMID 24981860]; H3C8 (BioGRID) [PMID 24981860]; KMT5A (IntAct/BioGRID) [PMID 24981860]; RALY (BioGRID) [PMID 24981860]; RPL26L1 (BioGRID) [PMID 24981860]; RPL36 (BioGRID) [PMID 24981860]; SRPK1 (IntAct/BioGRID) [PMID 23602568]; SRPK2 (IntAct/BioGRID) [PMID 23602568]; SUV39H1 (IntAct/BioGRID) [PMID 24981860].